iModulon: SigB-3 iModulon
Species: Bacillus subtilis 168
Database: iModulonDB, dataset modulome
Regulator: SigB
Category: Stress Response
Overlap with the known regulon: precision 75%, recall 28%
Method: independent component analysis of an RNA expression compendium
Expression variance explained: 1.36%

Member genes:
- yaaH (BSU_00160): N-acetylglucosaminidase [Cell wall/membrane/envelope biogenesis]
- yaaI (BSU_00170): unknown [Secondary metabolite biosynthesis, transport, and catabolism]
- spoVC (BSU_00530): peptidyl-tRNA hydrolase [Translation, ribosomal structure and biogenesis]
- ctsR (BSU_00830): transcription repressor [Transcription]
- mcsA (BSU_00840): activator of [[protein|7B1B664A1AE1F641E8E7D9E2894D5C8FFFA92948]] kinase activity [Function unknown]
- mcsB (BSU_00850): protein arginine kinase [Amino acid transport and metabolism]
- cypC (BSU_02100): fatty acid beta-hydroxylating cytochrome P450, protection against paraquat stress [Secondary metabolite biosynthesis, transport, and catabolism]
- BSU_02585: hypothetical protein
- bsdA (BSU_03620): transcriptional activator ([SW|LysR family]) [Transcription]
- ydaC (BSU_04180): unknown [Secondary metabolite biosynthesis, transport, and catabolism]
- ydaG (BSU_04220): putative pyridoxamine 5'-phosphate oxidase [Function unknown]
- ydaJ (BSU_04270): lipoprotein [Cell wall/membrane/envelope biogenesis]
- ydaT (BSU_04380): unknown [Function unknown]
- gsiB (BSU_04400): general stress protein [Function unknown]
- rsbV (BSU_04710): anti-anti-[[protein|580011DE5DC40EC9E7E0512791D328FAA010DCB8]] [Signal transduction]
- rsbW (BSU_04720): anti-[SW|sigma factor], protein serine kinase [Nucleotide transport and metabolism]
- sigB (BSU_04730): [SW|RNA polymerase] [SW|sigma factor] [[protein|580011DE5DC40EC9E7E0512791D328FAA010DCB8]] [Transcription]
- rsbX (BSU_04740): protein serine phosphatase, feedback PP2C [Transcription]
- BSU_04745: hypothetical protein
- ydhK (BSU_05790): unknown [Cell wall/membrane/envelope biogenesis]
- ydjJ (BSU_06220): unknown
- yebE (BSU_06400): unknown [Function unknown]
- yerD (BSU_06590): unknown [Amino acid transport and metabolism]
- opuE (BSU_06660): proline transporter
- yetO (BSU_07250): NADPH-cytochrome P450 reductase [Energy production and conversion]
- pel (BSU_07560): pectate lyase C [Carbohydrate transport and metabolism]
- yflS (BSU_07570): malate transporter [Inorganic ion transport and metabolism]
- yflA (BSU_07750): unknown
- yfkJ (BSU_07880): protein tyrosine phosphatase [Signal transduction]
- yfkI (BSU_07890): unknown [Function unknown]
- yfkH (BSU_07900): unknown [Function unknown]
- chaA (BSU_07920): calcium export via proton antiporter [Inorganic ion transport and metabolism]
- yfkD (BSU_07930): unknown [Function unknown]
- yfhE (BSU_08500): unknown
- yfhF (BSU_08510): unknown [Function unknown]
- yfhL (BSU_08580): resistence protein (against toxic peptide [[protein|820635420B3980B620F3E3D7ACF7EDE9DC6275AD]]) [Function unknown]
- yfhM (BSU_08590): unknown [Function unknown]
- csbB (BSU_08600): lipoteichoic acid glycosyltransferase [Cell wall/membrane/envelope biogenesis]
- yfhO (BSU_08610): glycosyltransferase [Function unknown]
- ygxB (BSU_09390): unknown [Cell wall/membrane/envelope biogenesis]
- yhdF (BSU_09450): unknown
- yjgB (BSU_12150): unknown [Function unknown]
- yjlB (BSU_12270): unknown [Function unknown]
- ykgA (BSU_13020): unknown [Amino acid transport and metabolism]
- ykzE (BSU_13510): unknown [Function unknown]
- spo0E (BSU_13640): Spo0A-P phosphatase
- ykuT (BSU_14210): anion-selective mechanosensitive channel of small conductance [Cell wall/membrane/envelope biogenesis]
- yktC (BSU_14670): nucleotidase [Carbohydrate transport and metabolism]
- sspN (BSU_18020): small acid-soluble spore protein (minor)
- yoxB (BSU_18520): unknown [Function unknown]
- yoaA (BSU_18530): unknown [Translation, ribosomal structure and biogenesis]
- yocK (BSU_19240): general stress protein [Signal transduction]
- cdaS (BSU_19430): sporulation-specific diadenylate cyclase [Function unknown]
- yorA (BSU_20450): unknown [Cell wall/membrane/envelope biogenesis]
- yopB (BSU_20950): unknown
- ypuD (BSU_23300): putative intramembrane metalloprotease [Function unknown]
- yqjF (BSU_23900): unknown [Function unknown]
- bmrU (BSU_24000): multidrug resistance protein [Lipid transport and metabolism]
- bmr (BSU_24010): multidrug-efflux transporter [Amino acid transport and metabolism]
- efp (BSU_24450): elongation factor P [Translation, ribosomal structure and biogenesis]
- corA (BSU_24740): unknown [Inorganic ion transport and metabolism]
- yqhB (BSU_24750): unknown
- yqgC (BSU_25030): unknown [Function unknown]
- bofC (BSU_27750): forespore regulator of the sigma-K checkpoint [Function unknown]
- csbX (BSU_27760): unknown
- ytxG (BSU_29780): unknown [Function unknown]
- ytaB (BSU_30930): unknown [Signal transduction]
- yuzH (BSU_31279): unknown
- yugU (BSU_31280): unknown [Function unknown]
- mstX (BSU_31321): MISTIC [Function unknown]
- yugO (BSU_31322): potassium channel protein [Inorganic ion transport and metabolism]
- yvrE (BSU_33200): glucoco-lactonase [Carbohydrate transport and metabolism]
- rsoA (BSU_33222): co-sigma factor (with [[protein|6359025A73C0BD313F5BCC6F56FE88B820902AAA]])
- yvbG (BSU_33850): unknown [Intracellular trafficking and secretion]
- csbA (BSU_35180): unknown [Function unknown]
- ywtG (BSU_35830): putative glucose transporter
- BSU_36739: hypothetical protein
- aldY (BSU_38830): aldehyde dehydrogenase (NAD)
- yxjJ (BSU_38930): unknown
- yxiS (BSU_39040): unknown [Function unknown]
- yxxB (BSU_39440): unknown [Function unknown]
- yxnA (BSU_40000): unknown [Lipid transport and metabolism]
- yybO (BSU_40570): unknown
